# adenine and adenosine salvage III

Organism: Homo sapiens
Source: Biocyc, Enrichment Map gene sets

Genes (3):
- ADA (adenosine deaminase)
- HPRT1 (hypoxanthine phosphoribosyltransferase 1)
- PNP (purine nucleoside phosphorylase)

Identifier: PWY-6609
